# Estropipate

Organism: Homo sapiens
Source: DSigDB
Evidence: approved drug, ChEMBL activity

Targets (1):
- VDR (vitamin D receptor): Potency 50118.7 nM
